Gene list: labor
Species: Homo sapiens
Database: Harmonizome dataset GeneRIF Biological Term Annotations
Set type: biological term
Association: gene-biological term associations from literature-supported statements describing functions of genes
Measurement: association by literature curation

Genes (135):
- ACKR5 (atypical chemokine receptor 5)
- ADRB2 (adrenoceptor beta 2)
- AGER (advanced glycosylation end-product specific receptor)
- APLN (apelin)
- AQP9 (aquaporin 9)
- ATP1A3 (ATPase Na+/K+ transporting subunit alpha 3)
- BMP2 (bone morphogenetic protein 2)
- BPI (bactericidal permeability increasing protein)
- CASP1 (caspase 1)
- CBR1 (carbonyl reductase 1)
- CCL2 (C-C motif chemokine ligand 2)
- CD177 (CD177 molecule)
- CD55 (CD55 molecule (Cromer blood group))
- CEBPA (CCAAT enhancer binding protein alpha)
- COMT (catechol-O-methyltransferase)
- CRH (corticotropin releasing hormone)
- CRHR1 (corticotropin releasing hormone receptor 1)
- CRHR2 (corticotropin releasing hormone receptor 2)
- CRP (C-reactive protein)
- CRYAB (crystallin alpha B)
- CXCL8 (C-X-C motif chemokine ligand 8)
- CYP1B1 (cytochrome P450 family 1 subfamily B member 1)
- CYP2E1 (cytochrome P450 family 2 subfamily E member 1)
- CYP3A5 (cytochrome P450 family 3 subfamily A member 5)
- DCN (decorin)
- DEFA1 (defensin alpha 1)
- DEFA3 (defensin alpha 3)
- DIAPH1 (diaphanous related formin 1)
- EBAG9 (estrogen receptor binding site associated antigen 9)
- ELANE (elastase, neutrophil expressed)
- ENPP2 (ectonucleotide pyrophosphatase/phosphodiesterase 2)
- ESR1 (estrogen receptor 1)
- F2R (coagulation factor II thrombin receptor)
- F7 (coagulation factor VII)
- FN1 (fibronectin 1)
- GCH1 (GTP cyclohydrolase 1)
- HDC (histidine decarboxylase)
- HMGB1 (high mobility group box 1)
- HPGD (15-hydroxyprostaglandin dehydrogenase)
- HSD11B1 (hydroxysteroid 11-beta dehydrogenase 1)
- HSD11B2 (hydroxysteroid 11-beta dehydrogenase 2)
- HSD3B1 (hydroxy-delta-5-steroid dehydrogenase, 3 beta- and steroid delta-isomerase 1)
- HSPA4 (heat shock protein family A (Hsp70) member 4)
- HSPB1 (heat shock protein family B (small) member 1)
- ICAM1 (intercellular adhesion molecule 1)
- IL10 (interleukin 10)
- IL18 (interleukin 18)
- IL1A (interleukin 1 alpha)
- IL1B (interleukin 1 beta)
- IL1RN (interleukin 1 receptor antagonist)
- IL33R (interleukin 33 receptor)
- IL6 (interleukin 6)
- IL6R (interleukin 6 receptor)
- ITGA2 (integrin subunit alpha 2)
- ITGB3 (integrin subunit beta 3)
- ITIH2 (inter-alpha-trypsin inhibitor heavy chain 2)
- KCNK2 (potassium two pore domain channel subfamily K member 2)
- KL (klotho)
- LNPEP (leucyl and cystinyl aminopeptidase)
- MIF (macrophage migration inhibitory factor)
- MIR200A (microRNA 200a)
- MIR200B (microRNA 200b)
- MIR429 (microRNA 429)
- MMP2 (matrix metallopeptidase 2)
- MMP3 (matrix metallopeptidase 3)
- MMP7 (matrix metallopeptidase 7)
- MMP8 (matrix metallopeptidase 8)
- MMP9 (matrix metallopeptidase 9)
- NAMPT (nicotinamide phosphoribosyltransferase)
- NFKB1 (nuclear factor kappa B subunit 1)
- NFKBIA (NFKB inhibitor alpha)
- NFKBIB (NFKB inhibitor beta)
- NOS1 (nitric oxide synthase 1)
- NOS2 (nitric oxide synthase 2)
- NOS3 (nitric oxide synthase 3)
- NR3C1 (nuclear receptor subfamily 3 group C member 1)
- OPRM1 (opioid receptor mu 1)
- OXTR (oxytocin receptor)
- P2RX7 (purinergic receptor P2X 7)
- PAPPA (pappalysin 1)
- PECAM1 (platelet and endothelial cell adhesion molecule 1)
- PGR (progesterone receptor)
- PLA2G4C (phospholipase A2 group IVC)
- PLAC1 (placenta associated 1)
- PLAT (plasminogen activator, tissue type)
- PLAU (plasminogen activator, urokinase)
- PPARA (peroxisome proliferator activated receptor alpha)
- PPARD (peroxisome proliferator activated receptor delta)
- PPARG (peroxisome proliferator activated receptor gamma)
- PRKACA (protein kinase cAMP-activated catalytic subunit alpha)
- PRL (prolactin)
- PTGER3 (prostaglandin E receptor 3)
- PTGER4P3 (prostaglandin E receptor 4 pseudogene 3)
- PTGES (prostaglandin E synthase)
- PTGIS (prostaglandin I2 synthase)
- PTGS2 (prostaglandin-endoperoxide synthase 2)
- PTX3 (pentraxin 3)
- RBP4 (retinol binding protein 4)
- RELA (RELA proto-oncogene, NF-kB subunit)
- RELB (RELB proto-oncogene, NF-kB subunit)
- REN (renin)
- RHOA (ras homolog family member A)
- ROCK1 (Rho associated coiled-coil containing protein kinase 1)
- RXRA (retinoid X receptor alpha)
- S100A8 (S100 calcium binding protein A8)
- S100A9 (S100 calcium binding protein A9)
- SDC1 (syndecan 1)
- SELE (selectin E)
- SERPINE1 (serpin family E member 1)
- SFPQ (splicing factor proline and glutamine rich)
- SFTPA1 (surfactant protein A1)
- SFTPB (surfactant protein B)
- SIRT1 (sirtuin 1)
- SIRT6 (sirtuin 6)
- SLPI (secretory leukocyte peptidase inhibitor)
- SOD1 (superoxide dismutase 1)
- SOD2 (superoxide dismutase 2)
- SOD3 (superoxide dismutase 3)
- TAC3 (tachykinin precursor 3)
- TAGLN (transgelin)
- TIMP1 (TIMP metallopeptidase inhibitor 1)
- TIMP2 (TIMP metallopeptidase inhibitor 2)
- TLR2 (toll like receptor 2)
- TLR4 (toll like receptor 4)
- TNF (tumor necrosis factor)
- TNFRSF1A (TNF receptor superfamily member 1A)
- TNFRSF1B (TNF receptor superfamily member 1B)
- TREM1 (triggering receptor expressed on myeloid cells 1)
- TRPV1 (transient receptor potential cation channel subfamily V member 1)
- UCN (urocortin)
- UCN2 (urocortin 2)
- VCAM1 (vascular cell adhesion molecule 1)
- VEGFA (vascular endothelial growth factor A)
- ZEB1 (zinc finger E-box binding homeobox 1)
- ZEB2 (zinc finger E-box binding homeobox 2)
